# Delta cells, Pancreas

Organism: Homo sapiens
Source: singleCellBase
Tissue: Pancreas

Markers, PMID 32579880 (1):
SST

Papers: A Human Pluripotent Stem Cell-based Platform to Study SARS-CoV-2 Tropism and Model Virus Infection in Human Cells and Organoids
